Compound: LY503430
Species: Homo sapiens
Database: Probes & Drugs

Targets (4):
- GRIA1 (glutamate ionotropic receptor AMPA type subunit 1): allosteric modulator
- GRIA2 (glutamate ionotropic receptor AMPA type subunit 2): allosteric modulator
- GRIA3 (glutamate ionotropic receptor AMPA type subunit 3): allosteric modulator
- GRIA4 (glutamate ionotropic receptor AMPA type subunit 4): allosteric modulator
